Organism: Homo sapiens
Source: Harmonizome dataset GO Molecular Function Annotations 2015
Set type: molecular function

Genes (63):
AMER1 APC APC2 AR AXIN1 AXIN2 BCL9 BCL9L BTRC CALCOCO1 CARM1 CBY1 CDH1 CDH2 CDH5 CDHR5 CHD8 CTNNA1 CTNNA3 CTNNBIP1 CXADR DACT1 DACT2 DLG5 DVL3
EP300 ESR1 GLI3 GRIP1 GSK3B HDAC6 KANK1 KDM6B LEF1 LZIC MED12 MED12L NHERF1 NHERF2 NUMB PROP1 PSEN1 PTPRJ PTPRK PTPRT PTPRU PXN RORA SALL1 SHROOM2
SMAD3 SMAD7 SOX17 SOX9 SUFU TAX1BP3 TBL1X TBL1XR1 TCF7 TCF7L1 TCF7L2 TRPC4 VCL

Gene set: beta-catenin binding
Interacting selectively and non-covalently with the beta subunit of the catenin complex. (Gene Ontology, GO_0008013)
Link: http://amigo.geneontology.org/amigo/term/GO:0008013
